# protein ubiquitination (GO:0016567)

Organism: Caenorhabditis elegans
Source: WormEnrichr library GO Biological Process GeneRIF Predicted zscore
Set type: genes predicted for the term from their co-expression with genes already linked to it

Genes (200):
rskn-1, ubr-5, gsox-1, efa-6, sax-7, Y79H2A.3, R04E5.8, attf-3, sqv-5, daf-2, afd-1, trr-1, unc-16, xpo-1, snf-6, lat-1, rbm-26, T11G6.5, ced-5, zfp-1, F56C9.10, ced-3, unc-26, gsp-2, pqn-20,
cip-2A, bltp-2, tres-1, cam-1, nurf-1, taf-6.2, gex-2, gei-6, spc-1, let-418, vab-1, F41H10.3, npp-3, rin-1, W04A8.6, bris-1, pqn-59, spat-3, ptp-3, ZK688.5, snrp-200, wwp-1, par-3, cmtr-1, ing-3,
kin-4, hrpu-1, dcap-2, unc-34, dpy-21, dip-2, wnk-1, cpt-1, emb-5, tsct-2, pole-1, lin-13, pqn-87, scc-2, npp-7, mbk-2, Y50D7A.8, smc-4, mel-28, K10C3.4, dhhc-8, hrpr-1, sup-17, mtm-3, mig-38,
lst-6, rga-4, dock-11, dog-1, C01F1.6, mask-1, gld-4, slmp-1, hpo-11, him-1, ccr-4, tol-1, let-711, dpy-28, fzr-1, tmem-131, apr-1, smc-3, spk-1, fnip-2, sam-10, dgk-4, chd-7, npp-14, B0511.12,
set-16, ced-9, pis-1, gls-1, pdzd-8, cbp-1, pqn-65, tbc-20, hcp-1, hmp-1, ssl-1, hmp-2, vps-50, pcf-11, M03C11.3, mrck-1, ptc-1, gldi-3, pqn-41, tam-1, F07C6.4, tlk-1, mcd-1, set-26, egl-27,
rbr-2, plx-1, csk-1, F13B12.6, lin-36, zyg-9, rict-1, pbrm-1, gei-4, par-4, wdr-20, lin-59, wve-1, pqe-1, smk-1, hmr-1, magi-1, maco-1, nmy-2, nhl-2, C06A5.3, rbc-2, scc-3, W09G3.6, cyld-1,
sin-3, fcho-1, atf-7, swsn-7, skn-1, ama-1, src-1, Y77E11A.7, sur-2, Y48G1C.8, nlr-1, noca-1, ani-1, cls-3, cnt-2, Y71G12B.13, ppm-1.D, let-765, C32D5.10, sumv-1, let-526, trpp-9, mel-11, vbh-1, hecd-1,
M01B12.4, arid-1, C50F2.2, unc-71, gei-8, num-1, cnk-1, inpp-4B, top-2, sel-5, jmjd-2, coh-1, T24B8.7, lex-1, gex-3, lmbr-1, unc-40, rsa-2, tcer-1, daf-1, D1044.6, mep-1, T28B11.1, M106.2, ten-1
